# ARHGEF11

Organism: Homo sapiens
Source: miEAA, NPInter mature

microRNAs (29):
- hsa-miR-106a-3p
- hsa-miR-106b-3p
- hsa-miR-1226-3p
- hsa-miR-1303
- hsa-miR-130b-3p
- hsa-miR-149-3p
- hsa-miR-17-3p
- hsa-miR-193a-3p
- hsa-miR-20a-3p
- hsa-miR-20b-3p
- hsa-miR-296-3p
- hsa-miR-299-3p
- hsa-miR-3142
- hsa-miR-338-3p
- hsa-miR-369-3p
- hsa-miR-4261
- hsa-miR-519a-3p
- hsa-miR-519b-3p
- hsa-miR-519c-3p
- hsa-miR-519d-3p
- hsa-miR-520g-3p
- hsa-miR-520h
- hsa-miR-526b-3p
- hsa-miR-548p
- hsa-miR-583
- hsa-miR-629-3p
- hsa-miR-655-3p
- hsa-miR-661
- hsa-miR-93-3p
